# mushroom body medial-vertical lobe arborizing neuron 1

Organism: Drosophila melanogaster
Source: Alliance of Genome Resources curated wild-type expression

A neuron whose cell body is located in the inferior neuropils, lateral to the mushroom body calyx (Tanaka et al., 2008), in the dopaminergic PPL1 cluster (Aso et al., 2014). The cell body fiber projects towards the anterior of the inferior neuropils and on the way there it bifurcates with one branch turning ventrally and terminating in the ventral complex (Tanaka et al., 2008). The second branch further branches in the crepine close to the beta lobe (Tanaka et al., 2008), with dendritic arborization (Aso et al., 2020). One fiber runs medially to the opposite hemisphere (Tanaka et al., 2008). Another turns ventrolaterally and arborizes in the basal segments of the gamma lobe (slice 2) and alpha' lobe (slice 1) (Tanaka et al., 2008; Li et al., 2020). The contralateral fiber innervates the same mushroom body regions (Li et al., 2020). The final branch arborizes in the superior medial protocerebrum (Tanaka et al., 2008), with dendritic arborization (Aso et al., 2014). There is one neuron of this type in each hemisphere (Aso et al., 2014; Li et al., 2020) and it develops from the larval DAN-d1 (Truman et al., 2023). It is involved in aversive learning and forgetting (Berry et al., 2018).

Genes expressed here (3):
- 5-HT1B (5-hydroxytryptamine (serotonin) receptor 1B): (adult stage, in situ reporter) PMID:22807684
- kra (krasavietz): (adult stage, in situ reporter) PMID:36095217
- ple (pale): (adult stage, in situ reporter) PMID:25535793; (adult stage, in situ reporter) PMID:36095217; 5 more

Identifier: FBbt:00100241
Synonyms: DAN-gamma2alpha'1; MB-MV1; MZ604 (1); PPL1-03; PPL1-gamma2alpha'1; PPL103
Parent terms: is a primary neuron; is a mushroom body PPL1 neuron; is a adult DL2 lineage neuron
